muscle cell of abdominal 2 ventral oblique muscle 2
Drosophila melanogaster, Alliance of Genome Resources curated wild-type expression

Any muscle cell (FBbt:00005074) that is part of some abdominal 2 ventral oblique muscle 2 (FBbt:00058521).

Identifier: FBbt:00000703
Synonyms: A2 VO2 cell
Parent terms: is a muscle cell of A1-7 ventral oblique muscle 2; is a abdominal 2 ventral oblique muscle cell; part of abdominal 2 ventral oblique muscle 2

Genes expressed here (1):
- mtSSB (mitochondrial single stranded DNA-binding protein): (larval stage, immunohistochemistry) PMID:1460464
